# ZKSCAN3 (zinc finger with KRAB and SCAN domains 3)

Organism: Homo sapiens
Source: ChEA3 tissue library, endocrine glands
Content: genes co-expressed with the factor in samples of this tissue

Co-expressed genes (300):
HMGN2P46, PCBD2, PNPLA1, ZNF716, DACT3, OLAH, ZNF70, SLCO1A2, PLCXD1, SLC36A2, C2orf80, LGSN, CDK4P1, CTD-2547L16.3, CHRNB4, SYT15, FADS6, NDUFS8, CFDP1, DNAH9, KIN, FAU, HMGN2P4, CLNK, RP11-346I3.2,
CCDC34, RP11-104D3.2, KCNK6, RP11-864G5.1, PLA2G4D, DNAH2, CCN5, RPL21P131, AGXT, CDC20B, DPF2, AKR1D1, RP11-486A14.1, TRIM73, GPR26, ASZ1, CCDC28B, EEF1A1P42, MTCO3P21, RP11-209M4.1, RPL5P6, RP11-509M23.1, HOXA7, CHCHD5, PDCD6IPP2,
CACNG8, SPDYA, AC090804.1, NDUFA2, KIR3DX1, RP4-673D20.3, USP27X, FNDC10, PAAF1, RGPD4, BUB3, UQCC3, AP003068.18, RP11-555K12.2, HSPA9P1, MGST3, PCDHB13, RPL29P33, AC022210.2, TMEM266, TLR10, PCDHA9, RHNO1, RPL31P7, SPMIP5,
DDTL, UBIAD1, RP11-972K6.1, CMC2, SLA2, MPST, ZNF713, MICOS10, RPSAP17, MYO15A, HSH2D, AC068044.1, CTD-2583A14.9, AGBL3, DAZAP2P1, PCDHA5, SNRPD1, ZNF766, RIPPLY3, RP11-253E3.1, SLC17A8, RP11-804M7.1, ZSWIM7, ZNF568, IMPG2,
RP11-79P5.3, RASGRP3, AC008264.4, CDC20P1, ZNF333, DFFB, CTD-2192J16.24, ONECUT1, RP11-820K3.2, RP11-597G23.1, RPS2P35, RHBG, EFCAB11, PTTG2, RP11-211N8.3, HMGN2P27, OSR2, NDE1, PRDX2, ERP29P1, RP11-180P8.5, RPS2P52, FAAP24, NRDE2, CTB-159G17.3,
RAD9B, ACTR3C, PMS2P5, DNAJC5B, RPL21P28, PSMA7, RP11-364L4.1, TUBB7P, FAM9C, DLK1, TNFRSF13C, ST20-MTHFS, RP11-196I18.3, DAAM1, UQCRFS1, FAM153CP, RP11-272G22.2, SEPTIN14, MTCO2P15, RP11-409K15.1, RP11-277B15.1, SYNGR1, TRPM6, EEF1B2P3, ZNF665,
HNRNPCP4, TMEM145, RP11-570P14.1, NIBAN3, CRYBB2, CHCHD6, CACNB2, RP11-722G7.1, STX1B, DDT, HMGN2, CPB1, TUBBP10, TAMM41, RP11-849H4.2, ARL5C, SNRPD3, RP11-44F14.1, ZNF90P3, SFXN5, LRRC10, AC074019.2, CDH17, RPS14P8, VSX1,
SCRG1, RMI2, PATE4, NUDT15, LLNLF-187D8.1, CUL7, BANP, UQCR10, RP11-2I17.1, NDUFS3, SENP3-EIF4A1, SPSB4, TIRAP, CFAP418, CTRC, RADIL, DEPDC5, ZNF90, TWIST1, YBEY, IFI35, OTX1, UBE2Q2P1, FUT9, DCD,
LRRC74BNL, NDUFA11, PTPN2, NSUN7, GPT2, PEBP1P2, ZNF69, GPLD1, CRYBB2P1, MSI1, MTO1, CORIN, SLC24A4, CTD-2369P2.12, MRPL50P2, MMACHC, CDIN1, WHR1, DISP2, FBXO48, FANCD2, GRM7, UQCRFS1P1, HDHD3, PDE3B,
ATG10, AC013474.4, PSMD10P2, PEX11B, RP11-483G21.3, ATCAY, FOXD2, TCAF2, ZNF675, SMYD4, MRPS26, NMNAT1, TIGD5, CNGA1, AC025335.1, MED18, TRMT61B, MED19, DOC2A, SNRPG, ALG9, SPN, FAM161A, ROMO1, TUBD1,
RP11-617J18.1, CDT1, MYL5, GK5, EXOSC3P1, BLOC1S4, SCIN, DDX56, LRFN1, GTF2IRD2, ABHD18, CDC20, ZFAND4, CEP76, KLF2P4, KCTD21, AC017081.1, AC017081.3, RP11-506B6.7, KCNJ6, NOSTRIN, RPS6KA5, CCR4, ZNF43, PTCD2,
TST, MARVELD3, MTHFS, PCDHB1, RPL21P134, PGBD4, FAM234A, SFMBT1, SALL4, WDR97, RP1-182O16.1, CD226, RP5-1000K24.2, RPGRIP1L, GTSE1, RFC2, RP11-599B13.6, RP11-307A17.2, SEC61G, LDLRAD2, BRF2, STAMBPL1, CFAP92, APOC1P1, AC009967.3
